Sin3-type complex
Arabidopsis thaliana, Gene Ontology annotations

Any of a number of evolutionarily conserved histone deacetylase complexes (HDACs) containing a core consisting of a paired amphipathic helix motif protein (e.g. Sin3p in S. cerevisiae, Pst1 in S. pombe or Sin3A in mammals) at least one class I histone deacetylase (e.g. Rpd3p in S. cerevisiae, Clr6 in S. pombe, or HDAC1 and HDAC2 in mammals), and at least one WD40 repeat protein (e.g. Ume1p in S. cerevisiae, Prw1 in S. pombe, or RbAp46 and RbAp48 in mammals). These complexes also contain a variable number of other proteins that direct histone binding, DNA binding, or add other functionality to the complex.

Identifier: GO:0070822
Parent terms: is a histone deacetylase complex; part of nuclear chromosome; part of chromatin
Aspect: cellular component
Evidence codes: IDA direct assay; IEA electronic annotation

Genes annotated directly (11):
- AT1G24200 (Paired amphipathic helix (PAH2) superfamily protein): part of, IEA
- AT1G70030 (Paired amphipathic helix (PAH2) superfamily protein): part of, IEA
- AT5G08450 (zinc finger CCCH domain protein): part of, IDA PMID:34144927
- HD1 (histone deacetylase 1): part of, IDA PMID:34144927
- HDA6 (histone deacetylase 6): part of, IDA PMID:34144927
- SNL1 (SIN3-like 1): part of, IDA PMID:34144927; IEA
- SNL2 (SIN3-like 2): part of, IDA PMID:34144927; IEA
- SNL3 (SIN3-like 3): part of, IDA PMID:34144927; IEA
- SNL4 (SIN3-like 4): part of, IEA
- SNL5 (SIN3-like 5): part of, IDA PMID:34144927; IEA
- SNL6 (paired amphipathic helix Sin3-like protein): part of, IDA PMID:34144927; IEA
